# atrioventricular ring

Organism: Danio rerio
Source: Alliance of Genome Resources curated wild-type expression
Aspect: zebrafish anatomy

A ring of conduction tissue that forms in the atrioventricular canal.

Genes expressed here (9):
- bmp4 (bone morphogenetic protein 4): (Hatching:Long-pec, RNA in situ) PMID:26258302; (Hatching:Long-pec, RNA in situ) PMID:23578931; 2 more
- has2 (hyaluronan synthase 2): (Hatching:Long-pec, RNA in situ) PMID:26258302; (Hatching:Long-pec, RNA in situ) PMID:23578931; 2 more
- hey2 (hes related family bHLH transcription factor with YRPW motif 2): (Hatching:Long-pec, RNA in situ) PMID:17715064
- notch1b (notch receptor 1b): (Hatching:Long-pec, RNA in situ) PMID:17374715; (Hatching:Long-pec, RNA in situ) PMID:23578931; 4 more
- nppa (natriuretic peptide A): (Hatching:Long-pec, RNA in situ) PMID:23578931
- nrg1 (neuregulin 1): (Hatching:Long-pec, RNA in situ) PMID:16481353
- spp1 (secreted phosphoprotein 1): (Larval:Protruding-mouth, RNA in situ) PMID:26258302
- tbx2b (T-box transcription factor 2b): (Hatching:Long-pec, RNA in situ) PMID:23578931; (Hatching:Long-pec, RNA in situ) PMID:19890913
- vcana (versican a): (Hatching:Long-pec, RNA in situ) PMID:18407257; (Hatching:Long-pec, RNA in situ) PMID:19890913; 1 more

Identifier: ZFA:0005073
Synonyms: AV ring
Parent terms: is a anatomical entity; is a portion of tissue; part of atrioventricular canal; part of cardiac conduction system
Child terms with annotated genes: endocardial ring (2)
